Blind-spot enlargement
Homo sapiens, Human Phenotype Ontology gene annotations

Identifier: HP:0030644
Synonyms: Blind spot enlargement
Parent terms: is a Visual field defect

Genes with this phenotype in their diseases (3):
- HLA-A (major histocompatibility complex, class I, A): Birdshot chorioretinopathy (ORPHA:179, frequent)
- RTN4IP1 (reticulon 4 interacting protein 1): optic atrophy 10 with or without ataxia, impaired intellectual development, and seizures (OMIM:616732, 1/5)
- WFS1 (wolframin ER transmembrane glycoprotein): Wolfram-like syndrome (OMIM:614296, 3/3)
